# D2 dopamine receptor binding

Organism: Homo sapiens
Source: miEAA, miRPathDB GO Molecular function mature

microRNAs (1):
hsa-miR-615-3p
